Organism: Homo sapiens
Source: Orphanet rare diseases and associated genes

Associated genes (6):
- SNRPN (small nuclear ribonucleoprotein polypeptide N): role in the phenotype, PMID:20301505
- SNORD116@: role in the phenotype, PMID:20301505 PMID:20588305 PMID:22694955
- NDN (necdin, MAGE family member): role in the phenotype, PMID:20301505
- OCA2 (OCA2 melanosomal transmembrane protein): role in the phenotype, PMID:20301505
- MAGEL2 (MAGE family member L2): role in the phenotype, PMID:20301505
- SNORD115@: role in the phenotype, PMID:20301505 PMID:22495932 PMID:28296064

Disease: Prader-Willi syndrome due to paternal deletion of 15q11q13 type 1
Identifier: ORPHA:177901
Parent terms: is a Prader-Willi syndrome due to paternal 15q11q13 deletion
